Gene set: ZNF76 human tf ARCHS4 coexpression
Species: Homo sapiens
Database: Enrichr library ARCHS4 TFs Coexp
Set type: genes whose expression correlates most with the named gene across public RNA-seq samples
Resource: http://amp.pharm.mssm.edu/archs4

Genes (299):
ASB2 CCDC9B RNF166 PBXIP1 ESRRA CXXC1 TSC22D4 RAD23A MYO18A ANAPC2 ULK3 PI4KB SUN2 ARRDC2 EIF3G ARHGAP27 SBF1 NLRC5 SHISA4 CAPN3 TMEM259 CYTH1 PFKL FOXO4 PBX2
RNF44 FXYD1 DBNL CAMTA2 ADCY7 POLRMT SLC75A1 KLHL38 CORO7 ABCA7 NR1H2 VPS51 CLASRP TLE5 USF2 RNF31 MAF1 TUBGCP6 PPP1R26P4 LRRC14 ACO2 DGLUCY FBXW5 TRABD CHMP7
CTD-2207O23.3 FLII PILRB TNFRSF14 ATP2A3 INO80E VGLL2 CALCOCO1 INPPL1 TAP2 RNH1 MED25 TRPC4AP ZC3H3 BAG6 MZF1 COQ8A RP11-203I16.7 PPP6R2 TUBB4BP2 FLYWCH1 TNK2 RUSF1 NBEAL2 PARVG
DVL1 GIGYF1 ZAP70 CABIN1 BTBD2 PGGHG SF1 MED15 RHOT2 PLCB2 FMNL1 MAN1B1 DYRK1B CCDC97 ATXN2L GGA3 CNOT3 DNM2 CPT1B TYK2 BRF1 EXOC7 ATP13A1 RP11-115A14.1 CAPN15
AKAP8L CDK5RAP3 NUP210 RCSD1 MKNK2 PRRC2A DGKZ WDR6 CIZ1 MIGA2 DHX38 PCDH11X LRCH4 ZFP57 AKT2 FASTK PACS1 PKN1 TP53I13 SP2 RP11-343C2.11 CARMIL2 DCAF8 MED16 LIMD2
CPSF7 EHBP1L1 OGDH SH3GLB2 NEURL4 TBC1D10C CNNM3 CTDSP1 ARAF ARHGAP4 REXO1 BNIP3P24 RASAL3 ACADVL PHF1 MAPK8IP3 ZMIZ2 RNPEPL1 CYBC1 PPP1R12C HDAC10 CLCN7 NDOR1 PRR14 NSUN5P1
TAFAZZIN AKNA CMTR1 MINK1 CCDC69 FLOT1 IP6K3 WDTC1 TEPSIN ANKRD23 CPSF1 DUS1L MYO15B ELK1 RAVER1 DENND4B UCP3 NCSTN TMEM94 NUMA1 MEF2D SF3A2 SMG5 CRTC2 GTPBP6
DDX39B RNF123 SHKBP1 OSBPL7 SGSM3 SIPA1 CICP14 ZNF276 NDUFV1 LRRC14B BEND3P3 TBC1D17 SIN3B PTP4A3 D2HGDH FAM53B TAOK2 SYVN1 FLOT2 PKD1P1 RP11-274B21.4 RASGRP2 TMEM63A RFNG FAM193B
SRCAP PCNX3 ZNF710 FAAP100 PDK2 KDM4B SGSM2 ARL6IP4 XAB2 GRK2 EEF1D CDC37 MTND2P23 EVL DELE1 GAK SYMPK EML3 PRR12 MBD6 MLLT6 CFL1P5 TESK1 DNHD1 LMF2
INTS11 ENGASE ZDHHC8 STAT6 ACSS1 NOP53 SH2B1 TPCN1 STIM1 PPP6R1 KRT17P1 FHIP2B KMT2D HGS FHL3 DCAF15 IDUA CUL9 RP11-958N24.1 ZNF592 ACIN1 FHOD1 PROB1 DNAH1 CYBA
IRF3 TMC8 TBC1D9B MAN2C1 PITPNM1 DPP7 CSK SPATA20 NPEPL1 USP19 WDR81 ARHGEF1 DEF6 PTGES2 KMT2B VPS52 RP11-685B14.3 RP11-514P8.6 WASH2P POM121 RGS14 GALT RGL2 LRRC20 HSF1
SRRM2 RP11-1212A22.1 TAF1C ARHGAP45 FBRSL1 MACROD1 MED12 RP11-467N20.7 IKBKE KRT18P36 ZNF865 CSPG4P10 SLC2A4RG CENPT CIC FBRS WASH5P CHERP SNRNP70 TMC6 CSNK1G2 FPGS CEP164 PTPN23
